Organism: Homo sapiens
Source: Harmonizome dataset HPO Gene-Disease Associations
Set type: phenotype
Association: gene-phenotype associations by mapping disease genes to disease phenotypes
Measurement: association by data aggregation

Genes (42):
ARL6, ARX, ATRX, B3GNT1, BBS1, BBS10, BBS12, BBS2, BBS4, BBS5, BBS7, BBS9, CEP290, CTDP1, CUL4B, CUL7, CYP11B1, DCAF17, DKC1, DNAJC19, FEZF1, GLI3, GNRHR, HDAC8, HS6ST1,
HSPG2, IFT27, KDM5C, LHCGR, LZTFL1, MKKS, MKS1, PHGDH, PQBP1, RAB18, SLC39A4, TACR3, TBC1D20, TRIM32, TTC8, WDPCP, WDR11

Gene list: decreased testicular size
Reduced volume of the testicle (the male gonad). (Human Phenotype Ontology, HP_0008734)
Link: http://compbio.charite.de/hpoweb/showterm?id=HP:0008734
